Organism: Gallus gallus
Source: Gene Ontology annotations
Aspect: molecular function
Evidence codes: IEA electronic annotation

Genes annotated directly (1):
- PMS2 (PMS1 homolog 2, mismatch repair system component): contributes to, IEA

Genes annotated directly: enables, IEA (4):
- ATR (ATR serine/threonine kinase)
- MCM8 (minichromosome maintenance 8 homologous recombination repair factor)
- MCM9 (minichromosome maintenance 9 homologous recombination repair factor)
- MUTYH (mutY DNA glycosylase)

GO term: MutSalpha complex binding
Binding to a MutSalpha mismatch repair complex.
Identifier: GO:0032407
Parent terms: is a mismatch repair complex binding
